Transcription factor: ELF2 (E74 like ETS transcription factor 2)
Species: Homo sapiens
Database: ChEA3 tissue library, muscle
Content: genes co-expressed with the factor in samples of this tissue

Co-expressed genes (300):
RALGAPA1, N4BP2L2, BRD10, TUT4, HIPK3, PCM1, USP15, TDRD3, UBN2, MED13, ZNF33A, KANSL1L, KLHL24, DYRK1A, INO80D, RC3H1, CDKAL1, CEP350, NHLRC2, PTPN4, SMAD4, TCP11L2, ASH1L, LNPEP, ZNF780B,
DMD, BRWD1, ANKAR, ZC3H6, RP11-213G2.3, USF3, SNX13, VPS13A, CLASP2, PCMTD1, PIAS2, AKAP9, TOGARAM1, ZBTB44, CLASP1, USP24, KMT2C, VPS13D, UBR2, MTPAP, PRKAA2, WDR7, RMND5A, SP4, FBXW7,
ZBTB20, HECTD1, NAA25, RIF1, UBE3A, HERC1, ICE2, ARIH1, SOX6, GPATCH2L, B3GALNT2, USP47, REV1, PYGO1, BAZ2B, RICTOR, CEP85L, MDM4, BLTP1, SPPL2A, ZFX, NFIA, RAB21, EPC1, MORC3,
ZNF782, NAA16, LIFR, ZNF407, ZNF91, BICRAL, VPS13C, PPP1R9A, MYO9A, DDI2, TNKS2, ELK4, ABCA5, ESR1, RALGAPA2, ROCK2, AFF1, JAK2, ATG2B, MED13L, PCNX1, MARCHF6, CH17-472G23.4, DPH6, IKZF2,
VPS8, AC013461.1, HELZ, SPG11, KIF1B, ATP8A1, QKI, TTN, PCCA, ANKRD12, TAS2R30, AMY2B, TTBK2, PDE7A, SCAF8, ATAD2B, MRPS30, MBNL1, AKAP6, GCFC2, TET2, RORA, ANO5, CACUL1, SAR1B,
PDE4D, CLK4, DOP1A, YTHDC2, KANSL1, GREB1L, PPM1L, NR3C2, ZNF248, USP54, PLCL2, ATF7IP, HSPBAP1, SSH2, PPM1A, ATE1, LCOR, PEX1, MTR, VEZT, CNOT4, ARID1B, HOOK3, TMEM14EP, LRIG2,
VWA8, RNF115, SENP6, AGTPBP1, KAT6A, BKGD, ZNF573, PCF11, RNF169, NEB, NUDT13, ATXN7, MPV17L, GIGYF2, PCDHGB8P, TTC21B, RASGRP3, NEK10, CRYBG3, HYCC2, ATP8A2P2, SYNE2, EGF, DOCK4, SETD2,
MLH3, ZNF776, SNX27, UBR3, NCOA2, PHC3, ZNF652, KIAA0232, CMYA5, ABCC9, NR1D2, FBXL4, METTL25, AC096949.1, ACOX1, MDN1, ZNF577, ARHGAP10, ATG14, MRTFB, SETBP1, DPY19L1P1, SOS2, KCNJ2, RP11-1023L17.1,
RP11-274B21.1, CARF, FNIP1, FANCC, UNC13B, ZNF680, GPBP1L1, ZNF808, MAP2K6, SLC16A10, FGD4, ZNF280D, OXNAD1, PPP2R3A, ZBTB37, ANK2, PDE4DIP, ZNF507, ZNF546, KALRN, PCDHGA8, ZNF236, CCDC66, USP25, GPR18,
CARINH, SYNE1, DENND1B, APPL1, TMEM131L, PPP1R3A, ATXN1, PATJ, CLIP1, PEX13, SLCO5A1, MGAT4A, ZNF44, SPATA31G1, EPS15, HIVEP2, FHIP1A, PPP6R3, RNPC3, SLMAP, SCAPER, DENND2C, XPO4, USP13, CENPC,
BIRC6, ZNF644, TNRC6B, SLC60A2, KCNRG, FGGY, PKD2L2, RSBN1L, OTUD4, PPARGC1B, ZNF594, TATDN2P3, SWT1, MLANA, FILIP1L, INSR, TSPYL6, ADAM20, CARD8, TMEM65, RP11-18B3.2, SMG1P1, KLHL31, KRIT1, FAM135A,
MKLN1, KPNA4, CPEB4, LRRC37A2, RNF19A, BMPR1A, SLC7A2, ZNF460, ICA1L, ZBTB25, OTUD7B, MIA2, SMG1, MGA, YAF2, ZNF264, PUS10, SALL4P7, DNHD1, GTF2IRD2B, BRAF, ZXDC, BCLAF3, BEST3, ZNF233
